IRAK2 mediated activation of TAK1 complex upon TLR7/8 or 9 stimulation
Homo sapiens, Harmonizome dataset Reactome Pathways

Link: http://www.reactome.org/PathwayBrowser/#/R-HSA-975163
Set type: pathway
Association: protein-pathway associations from curated pathways
Measurement: association by literature curation

Genes (10):
UBB RPS27A MAP3K7 UBC IRAK2 TAB1 UBA52 TRAF6 TAB3 TAB2
